Organism: Homo sapiens
Source: Harmonizome dataset ENCODE Transcription Factor Binding Site Profiles (part 3 of 3)
Set type: transcription factor binding site profile
Association: gene-transcription factor binding site profile associations by binding of transcription factor near transcription start site of gene in cell line
Measurement: transcription factor DNA-binding by ChIP-seq

Genes, continued:
NUP35, RANGAP1, CHST11, LINC00518, ZNF777, ARSK, SERTAD4, MIR1915, TMEM179B, ELOVL7, GINS3, SMAD5, PTPN2, NME3, RGS9BP, MOSPD1, MRPS33, MIR17HG, TBC1D9, FAM131A, ATP5MG, ZC3HAV1, EDNRA, ZNF576, RNF182,
PCGF2, HECTD4, MIR3190, CXXC5, SDE2, PIGL, TPD52L2, METTL3, H4C16, ANXA5, TMEM187, SNHG1, AFTPH, RAB5A, P3H1, IQCH, ATL1, SARM1, WARS2, WDR81, NETO2, MCCC1, NUBP1, UVSSA, SBDS,
ADGRL1, RPS3, AAAS, TMEM170A, KCNN1, LYRM4, RNU6ATAC, NR2C1, RAB11FIP5, DAP3, PIP4P1, UBAP2, CAMKK2, SMPDL3A, MIR4442, PDSS2, SEC24C, LYRM1, TARS2, APOLD1, ITGA3, UQCRH, MIR4792, FAM161A, SLC6A9,
PEX5, ZNF747, ZNRF2, MUTYH, C20orf144, GOLGA6L5P, ATP9B, DUSP2, SLC25A1, WTAP, TPBG, ABCC4, TLL2, GTF2I, TSSK6, ANKRD13B, RIOK2, COX20, RUNDC3B, WSB1, GLUL, MAFG-AS1, PLLP, SOWAHB, GORAB,
ANKHD1-EIF4EBP3, SNHG9, NUDCD1, SOCS6, CEP112, DSTN, TUBGCP3, LRRC58, ZSWIM7, ZC3HAV1L, C19orf25, TSPYL4, APOBEC3F, ZFP36L2, GOLGB1, CDR2L, FUCA2, C11ORF48, MAD2L2, HSPA2, ZFAS1, NECTIN1, PREP, CISD3, TRIM14,
LRRC10B, PHB2, SFPQ, STMN3, PYROXD1, TMED9, AHCYL1, TEFM, TMED8, NDRG2, DHRS7, RPLP2, GPAA1, IGSF9, PANX1, DDIT3, ZNF189, BMS1, GM2A, PRR11, PPIF, FNDC8, PDLIM5, EP300, ATIC,
MAPK13, TRDMT1, POLI, PAM, CDK5, OXSR1, BMPR2, KCTD11, ID3, CIBAR1-DT, ALDH4A1, ISG20, FAIM, LRRC57, ATP2B4, MRPS12, TMPO, NAA20, JRK, NDUFB1, PPAT, LONRF1, POLK, STARD10, HAX1,
TAMM41, PASK, RBM26-AS1, ADIRF, H4C1, TUBB3, CLPX, KLHL12, CEP44, PDE12, KRI1, GATAD2A, DCBLD1, ZNF564, RABEP2, RNF34, ZNF92, TRIM37, SPICE1, TCEANC2, ZNF286A, ZNF384, TOR1AIP1, UBE2D1, THAP4,
KIAA1586, SIX4, PRKAA1, KLHL2, USP4, MIR1915HG, DSN1, RPRD1B, KANSL3, ZCWPW1, SYNGAP1, PRKAB1, DRAM1, SLTM, HDGFL2, DDIT4, DRAM2, FIGNL1, RBP5, CLCN3, HRK, LDHB, ARL16, TESC, ASPM,
ASH2L, KREMEN2, ENDOG, STX11, DFFB, HIF1AN, SUZ12P1, PHRF1, SLC26A2, SLC2A1, MAX, KCTD12, RTRAF, MDH1, AFG2B, SLC71A1, MTERF4, ITM2C, DHFR2, NECTIN3, PIM3, RNF4, SLC19A2, KCTD3, PDXDC1,
FAHD1, ARHGAP4, TAPT1, NCAPG2, H1-2, XKR8, BAZ2A, CDK5R1, ABCE1, CRYL1, AP4S1, KLHL7, STK26, ATP6V1A, RCC1L, USP13, ATAD2B, TJP2, PPP2R1B, UBC, LTBP3, ADPGK, PLCD3, EIF5A2, YWHAE,
BCS1L, NBPF15, RAET1L, GSPT1, SKIDA1, FOXK2, TBCC, CFAP298, ASAH1, GTF3C2, PLCXD2, TRAPPC9, ELK3, EIF2AK3, ARHGAP23, GFM1, C2orf69, PCIF1, LIMD1, ACCS, SYF2, ZNF646, IL6R, IFNGR2, SUPT16H,
WBP1, GGH, TRIM21, USP24, LSM5, ZDHHC14, TCHP, SLC39A10, SLC25A28, ABI2, ATP1B1, THEM6, SYN1, PRPF8, RTN4, CDC42BPA, TIMM21, POC1B, PAXBP1-AS1, CARS2, DCPH1, GYS1, ZEB1-AS1, USP5, SACK1H,
PARP12, BTBD19, TES, BRD3, PRR14, NDUFV1, NANP, RAB8A, PPP3CA-DT, BRD8, IFT38, CA13, MIR210HG, RAB2A, MARCHF6, C16orf95, MEMO1, NDC1, MTCH2, HARBI1, ATP6V1H, RITA1, DNASE1L1, SEC11A, PTPN4,
RPAIN, ZC4H2, FOXP4, AP4M1, SWSAP1, PCLO, RNF6, FAM151B, CASKIN2, HAS2-AS1, ERC1, PTK7, MIR3189, HMGXB3, HSPA4L, ELOVL1, CCDC174, LOC728613, ANAPC4, LRRC61, TMEM209, NDUFS1, XTBD1, CCNA2, OAF,
ETFB, SPAG7, ABHD14B, RMI1, COPG1, CLHC1, ARIH1, MRPS31, SETD9, CEP19, LTAP1, CEP131, ART5, ISCA1, KXD1, SMAD6, KRTAP4-9, ATF3, PPP2R3B, GEN1, NR2F6, CFAP97D1, RGMB, POFUT3, CHD9,
USP37, ATP1B3, RB1CC1, ZNF518A, DEFB135, KCTD18, MDM2, IPO9, EFR3B, SERPINB9, SF3B6, ZNF430, CYRIB, MC1R, KANSL1L, PREB, CCDC43, GLRX, DCUN1D2, MCRIP2, LIG3, PDE4A, CCND3, MTIF2, CDC42EP3,
EGR4, HCFC2, IMPACT, CISH, CCDC82, LGR5, SNAI2, TEX2, ZNF562, GALNT7, SERPINB8, ANG, IDE, FBXO22, KRT8, TLE5, VRK3, MACROD1, CAPRIN1, RAD23B, MRPS34, MARCKSL1, TMBIM6, CREB3L4, ASNS,
SNORD77, MYO9B, PHF19, SLC16A9, AKR7A2, DDI2, NT5E, C17orf75, AIMP2, LRRC49, RNF13, NDUFA13, UBALD2, PDHB, RBFA, GPBP1, MPLKIP, PBLD, BRIX1, IDI1, LOC100130417, MAN2A2, CCDC78, CTHRC1, CLCN6,
G3BP1, CNNM2, RBM26, ZFAND2B, VGLL4, HNRNPH2, ELL2, CBL, DET1, SIRT6, BRCA2, METTL15, ID4, NMRK1, MIR4710, SERBP1, ARG2, HAGH, ZBTB42, YRDC, PROSER1, LSM14A, VPS13D, LPXN, TRIP11,
TMEM132A, CTDNEP1, SLC12A2, OTULIN, METTL23, TASOR2, CCM2, RPP38, ZCCHC8, PLIN3, GMPS, TTF1, B3GAT2, RNASET2, PUSL1, ACVR1C, LLGL2, GOT2, RMC1, HEXB, DNAJB1, EPHA2, RAPGEF6, ACVR2A, CCDC38,
GNAI3, OLA1, FUT4, PDSS1, DCAF6, BAG2, ACTR8, DLG1, FOXR2, PLEKHF2, CHP1, CPNE2, MRPS28, DICER1, PSMB7, MYBBP1A, ALG5, ZBED3, SEC63, GLT8D1, KCMF1, PMVK, BCAP31, RBM41, C15orf40,
AP2M1, SNX24, DUSP14, CPNE8, PAF1, EXOSC4, PDLIM7, ZMYND11, EPB41L4A-AS1, SAT1, HOTTIP, HEY1, SLC16A3, IBTK, HOMER3, CAPRIN2, ENDOD1, MZT1, CD164, TRAPPC13, TIMELESS, TMEFF1, SCARNA2, ZNF575, TFG,
METTL18, TMEM64, NUDT3, TTC9, LAPTM4B, WDR62, H1-10, KLF6, TEX10, MIDEAS, BAG5, MIR200C, GABARAP, ELF4, PHLDA1, SNORD1C, CCSAP, ABTB2, BRMS1L, DOLPP1, MIR4664, IGSF9B, MAB21L4, MIR22HG, SLC16A1,
ZNF3, GCC1, DLEU2, NHLRC2, SPATA33, PHKB, ALG10, GBF1, CDC25B, FSD1L, ATMIN, FAM204A, MED12L, INO80B-WBP1, PKP3, KDF1, RHOF, MIR936, BID, PUF60, MEF2D, CYBA, ATG2A, FNDC3B, ZFP91-CNTF,
SHTN1, CAPS2, FLII, MEF2A, SMG1, PHOSPHO2, MFSD8, SAFB, BSDC1, BLOC1S5, ARHGAP5, WDR18, NCAPG, MED30, BUB1, NSA2, KLHDC10, TBC1D14, SNORA17A, AMN1, SPR, MAP2K1, NEK2, GIPC1, CDC123,
SARS1, TMEM198, KLF7, TMEM63A, PABPC1L, PLS3, CCDC186, TUT1, COX11, DSTYK, CLASP2, HNRNPAB, TMC7, UBIAD1, SNAP25, WNT10B, PCYT1A, RNF7, RBM39, CREB1, ATXN2, BBC3, ATP5MC1, BRD3OS, LNP1,
CCDC40, ZHX2, TOMM70, HSDL1, KLRC2, SLC30A5, MIR3684, TRPT1, WBP2, ATP5MC2, ZNF638, FIS1, H2AC4, CCAR1, GGCT, TBCA, CHCHD7, CTTNBP2, EIF4G1, IER5L, ZNF675, OSGEP, ANTKMT, MYO9A, ZNF14,
AGO4, USP39, BCL2L11, CLCN7, PSMC2, CREM, USB1, GNB1L, CIPC, FOXK1, PTK6, WWTR1-AS1, RPS20, PRR14L, RPS7, GEMIN4, ZDHHC23, CBX7, ARMH4, PPP2R5B, PRMT9, ICMT, ZNF821, MSTO2P, USP20,
AKT2, CCN5, PDS5A, KCNH2, CSTF1, ADORA2B, SLC6A6, SPIN4, C2CD2L, SRSF11, TM7SF2, PPP4R3A, PRR34, DYNLRB1, OLFML2B, TMPPE, FIBP, SEC62, SKP1, LOC644656, SCO1, MRPS26, LARP7, EFCAB7, SMAD7,
MB21D2, ASAP1, KATNA1, GSTM4, MRPL40, CFAP74, LNX2, FKBP9, CRK, CLIC4, NARF, NCAPD2, SLC39A11, PARP1, TCF12, CDC42EP4, ZNF644, TPR, FBXO24, POLR1F, PSMD9, CENPC, EPCIP-AS1, LAMC2, LARP1B,
DFFA, ATOSB, NOP16, TFB2M, SART1, PPT1, APLF, ATP5F1D, UQCC2, TADA3, DHRS3, IGF2BP3, MCF2L-AS1, RPL36, WDR43, KGD4, CENATAC, PNPLA2, ROCK2, TRMT112, SPTLC2, BEND3, EXOSC1, ACSS2, NOXO1,
SMAD2, RAP1B, FBF1, LARP6, MED24, ELMOD3, DHX8, MIR4466, MIR143, SMG9, PSMD1, PTAR1, DOCK11, H2AZ2, DHDDS, MAPK14, NPHP4, RBM15B, NFIC, USP10, SDF4, EFNB1, BORCS8, RAD51L3-RFFL, ACO2,
RPS27L, GGA3, KCNJ12, HACD3, MAU2, SEPTIN7, NFKBIA, ZNF394, PAQR4, TTLL7, MRM3, AVEN, DICER1-AS1, MAP4K5, LEKR1, LCORL, SFXN4, CCNT1, GFOD2, POLR2K, AGA, SH2D4B, LIN37, ENO1-AS1, UBE2Q2P1,
UXT, C2orf15, RREB1, GPT2, LARP4, EIF4E2, BDKRB2, CDKN1C, NANOS1, HOTAIRM1, MRPL47, HNRNPA3, RBM47, TOP1, TGFBRAP1, RAD23A, CEP135, RIC8B, NEURL1B, MAP3K1, MEIG1, LOC100132356, MIR4781, NUAK1, LGMN,
PRPF18, PI4KA, HOOK3, ATXN7L1, APIP, KLHDC4, ATAD2, QSER1, TPX2, WDR7, COQ5, HSPE1-MOB4, KBTBD6, ATPAF2, CAMKMT, SDHAF1, PMF1, CCDC66, EID1, MFHAS1, VAV2, NDUFAF3, PPP1R3E, PAIP2, DUS1L,
TENT4A, FADS1, FBLN1, ANKRD54, CDK2, UST, SNORD50A, ALYREF, PRPF40B, ARFGAP2, ISY1-RAB43, TEDC2, MOSPD3, UBE2G1, PHTF2, ASXL1, PKIB, FUT8, ENY2, SLC1A1, PERP, HSP90B1, MELTF, TP53INP2, DNAJC9,
MIR425, RPAP2, ST7-AS1, TTLL11, SEPHS1, LAG3, CEP68, ZNF524, PKP4, ZFP64, MIR153-1, TAF12, TAF4B, GRB14, LAMTOR5, ROCK1, CCDC106, NDUFB5, COX18, BRK1, PXK, AUP1, WDR19, ZNF296, H2BC21,
THAP3, IFT88, UBE2R2, PRKCG, H3-3B, TSC22D1, ZC3H3, YBX2, ZNF664, TMEM161A, HUS1, PSMB4, MIR3175, ASPH, SLC39A9, PLEKHA8P1, EIF5B, SLC7A11, ZKSCAN2, LOC100131496, CNPY2, KLHL17, HOXD8, RLIM, EMC6,
ARL2-SNX15, MZT2A, LOC100506023, FGF18, SIM2, TMEM107, SYPL1, ATF7IP, PIH1D1, PRKAB2, EPS15, DYM, BSG, GSTO1, CLTB, CDNF, CENPO, DSCC1, MPV17, EXOC8, PAFAH1B3, HOXA11, SDC1, CREB3L2, WNT7A,
ZNF277, PSMD7, ARHGEF28, CHCHD10, CCNI, OLMALINC, TET2, CDC34, RTCB, DUSP18, PNMA1, NCSTN, IREB2, CEP250, TTF2, FZD9, TLNRD1, LOC100499194, TRIR, UNC5B, CENPU, HOXB7, NABP1, BCAT2, FRMD6-AS1,
MVD, LBX2, ANP32B, FPGT-TNNI3K, SHOX2, DRG2, ETV6, MAP3K11, BAG1, MEPCE, PDIA3, PRDM4, ARHGAP45, SLC39A13, TCF3, TBP, MAMSTR, LOC81691, TIMM10, TTC3, RRN3P1, HDHD5-AS1, ECHDC2, ATM, SOCS1,
BUB3, MIR3153, PCSK4, ATE1, TAS1R1, TMTC4, PLEKHG4, OCIAD1, PTMS, TNFSF9, EXOSC8, TRPC4AP, OCIAD2, H2AC7, NPTX1, DAP, SOCS7, C8G, SPATA12, CSNK1A1, VWA8, PPP1R2, PHF12, SNORA13, DNAAF10,
WDR91, HK2, EIF2AK4, SNORD76, SLC25A46, DUSP3, VEZF1, CACHD1, BTBD1, WDR36, ADSS2, ZBTB37, PPP1R3D, SSX2IP, ACAA1, CEBPD, PIM2, EPHB4, CDC42BPG, MNT, VPS26C, IRF9, PRDX3, MINPP1, DYNC1LI2,
CCDC142, ITPR2, SAP18, SLC2A4, TTC17, FAM120B, HSPD1, LMTK2, ETV5, ZNF23, MARVELD1, EPHB6, RASAL1, ESYT2, HOXC4, ANGEL1, PTPRK, CPSF2, SMAD5-AS1, SNHG11, ARL14EP, SNRPD3, RP9, RILPL2, MORF4L2,
UBR2, SPCS1, FKBP4, MIR4434, BBOF1, HCG25, CLIP2, IGDCC3, LPAR3, PCOLCE2, SLC2A4RG, ASB16-AS1, LOC100506713, ALG11, ZNRD2, SLC44A1, TRIM6, MRPS7, ANKZF1, TRAPPC2B, FAM229B, MCEE, HSD11B1L, DEPDC4, ATG4C,
NSG2, MRRF, TUBGCP5, MED18, APTX, SLC66A1, TPRKB, ZNF624, LOC286059, FUS, TNPO1, CHCHD6, CEP95, PPP2R5E, ZNHIT2, ALDH2, CTDSP1, SMCR8, LAMP1, HYCC2, POC1A, TTC38, ARC, SFT2D3, PRKG1,
AGPS, CHEK1, HACL1, KCNG1, INTS15, XPO1, SELENOH, EFCAB11, ZFAND5, TRAM1, AGO3, NUFIP1, DEDD, MIR4453, DIS3L, PRELID3A, SNORA26, INO80E, DGAT1, GPAT4, CLEC11A, ITGA2, CPSF6, RALGAPB, PREPL,
IFT52, PHOSPHO1, PBRM1, PPM1L, SLX4IP, TRAPPC4, EXD2, CC2D2B, OSBPL3, GDF9, SHFL, BROX, PSMA2, C5orf34, CPD, SPC24, CCPG1, RCN2, TMEM141, IFFO2, ZNF580, GINS1, NUDT5, CHD6, RNF19B,
GORASP1, RP9P, VMP1, PTBP1, LPCAT4, FRAT2, CDCA3, WDSUB1, SCN4A, DENND4B, ZNF764, COL1A1, DCLRE1B, PRPF40A, DALRD3, ADCK5, PLS1, EEF1AKMT2, ARHGEF26, RPL22L1, BLOC1S3, GOLGA1, DNMBP, PLPP6, ZNF589,
RFX3, ARRDC1-AS1, FBXO30, CDC7, UBE2I, EDRF1, JPT1, TMEM256-PLSCR3, ITPKA, MZT2B, EPOP, FOXA3, RPRD1A, SS18L1, TRAF3IP2-AS1, RPL26, PGD, HMGB3, NDUFB10, ADORA1, PPRC1, ZNRF2P2, GSS, MARS2, B9D2,
AHI1-DT, CALR, PRPS2, MIR132, C9orf163, PLSCR3, OSBP2, POLR1A, PYCR2, MALT1, CRABP2, PHKG2, TOPORS, INTS4, MBTPS1, YWHAQ, LOC100507564, CEP57, ADAM10, LINC00471, C3orf52, CSTB, MXD1, MIR4323, COLGALT1,
ZNF799, COX10, C6orf52, AVL9, LYNX1, CRIM1, ZNF182, PIEZO1, H2AC11, ARFGEF3, SEPTIN10, KMT2E, SMARCAL1, HIPK1, SMYD2, ARMC2, MIR615, RASIP1, HGS, PROSER3, LOC284648, POLG2, NICN1, SLC30A1, PFKFB3,
MYBL1, TLCD1, HIPK3, GRK4, CTDP1, HTR7, TNFRSF19, DCBLD2, YEATS4, RNF149, CCDC163, DRAP1, CSF1, PLEKHG1, EFNA4, CDC14B, SIX5, ARHGDIA, GIN1, DAB2, CDKN2B-AS1, EZH2, HSP90AA1, MIR145, ANKRD28,
GLUD1, MYB, MNAT1, RTEL1-TNFRSF6B, MIR935, SLC6A17, RNGTT, SLC16A14, PLEKHA3, PPP3CC, SRP9, CNOT6L, ZCCHC2, DSCR9, SUPT20H, PPP2R1A, ANKH, CFAP77, MANBA, RCAN1, FKBP5, ACBD3, MISP, ZNF593, COL4A4,
MARVELD2, CCDC159, AJM1, PSMD14, WASL, CD8A, MRFAP1, BTD, NOP53, HLTF, KDM3B, HARS1, CKB, NRP1, AKT1S1, ANKFY1, CGB2, FZD3, SNORD35B, ITGA6, TSPAN4, DNAJB2, FOXP2, ZFP37, SLAIN2,
BAHCC1, IL17RB, OAT, WDTC1, CDK11B, NDRG3, ACSL1, DCDC1, PQBP1, KIAA1549, NUCKS1, PANK2, MGRN1, CLOCK, ARK2C, SLK, FAAP24, SYMPK, MIRLET7A2, BIRC3, SNRPD2, POLE3, INTS14, EHD1, PITHD1,
SSH1, PAN3-AS1, ZCCHC10, SOBP, GMFB, SNORD42B, TIMM17A, ABHD2, HSD17B12, SFXN2, LOC100506368, ULK1, ZNF740, COPS7B, PRKCH, BRD9, B9D1, EMC8, LTBR, PDE3B, NR4A3, LRFN2, TINAGL1, SPRED1, WDR76,
PRKAR1A, SORL1, PDE6D, FOXA1, TFAP4, C21orf91, SAMD15, KLF12, CHMP4C, VEGFA, SMARCA2, DDAH1, MOGS, RC3H2, YTHDF3, IPPK, CIAO2B, GSTP1, ODAD3, CELSR2, MORN2, SETDB2, HLA-E, PDCL, ANKRD53,
DMAC2, CALCOCO1, MTHFD2, RPS16, CPOX, RBM22, COA6, KCNK13, RBPMS2, TRMT1L, RPS2, PGK1, MED13L, CDKN2AIP, SNORD110, HADHA, ACTB, H4C2, CCDC157, DKK1, LINC00652, PRECSIT, GAS6, STK4, CENPT,
POMK, POLR3E, TBC1D24, IPMK, DBF4B, C9orf40, AHI1, PRAG1, CDC73, IST1, SNRPB, PSENEN, WAC, FBXO48, E2F3, ZNF37BP, RTEL1, L2HGDH, IRX5, SELENOW, SEC23A, HES2, ATG13, ZSWIM6, CCN1,
NAP1L4, AP1S3, LSR, LUC7L, UQCC6, DCAKD, EBF2, COQ2, FLJ42351, MRPS27, EIF3B, SMPD4, BMP2K, IRS2, PHF21A, STK17A, DHX15, SLC7A5P1, ZNF572, RAB17, NFYB, TMBIM4, VRK2, EIF3J, MCF2L,
PGM2, GUCD1, TBL1XR1, HDDC3, ZMIZ1, ACY1, BCL2L1, ATP6V1F, EXPH5, C3orf80, RNF146, DNA2, EFNA1, PPP1R3F, TRAPPC5, LONP2, LAP3, BRINP3, SLC43A1, FAM135A, SKIL, KIF13A, SAMD11, ZBTB5, ODAD4,
GPR63, FBXL15, SNHG6, HOXC9, SNORD75, MRPL34, CALHM2, ARHGAP19-SLIT1, KIF3C, ADAMTS10, MFSD11, SDCBP, NSMAF, LENG9, COPS3, SIGIRR, ETV3, TMEM38B, TIFA, FBXO11, SKA3, SRSF6, SWT1, PDHX, DCTN6,
DYNC1I2, ANXA11, SEPTIN11, MAP3K20, SLC25A24, SMDT1, NDST3, L3HYPDH, CD2AP, EMC1, SPHK2, TOMM20, MPP2, NFU1, SESN2, BLOC1S5-TXNDC5, PNO1, COMMD3, PAK1IP1, RSBN1L, SLC25A27, AXIN2, HINT3, BRPF3, NDEL1,
GK5, RTKN2, PKMYT1, STK38, ZNF319, MTNAP1, SQSTM1, B3GALT4, ARMC10, MTDH, THUMPD1, ACTR5, FXR2, PAFAH1B2, TRADD, C18ORF21, FCHO2, GDPD1, PLK3, EFNA5, SREBF1, KHDRBS1, NDUFS8, TRIM33, ANAPC5,
BATF3, LOC100506469, MBIP, IRF2, SCAP, CIMIP2C, NR2C2, LINC01465, FXN, MRTFA, TMEM184A, EIF3E, MYLK-AS1, LOC100506804, H2AC15, BAZ2B, KHSRP, IPO4, INTS5, HELQ, SMC2, H2BC4, COMMD10, MIR4523, P2RY2,
PRORP, TTLL3, RAB31, GTF2IRD1, MMAA, GSTCD, MRE11, TIGD5, CACYBP, OSBPL8, AFG1L, PCNX4, PPIL1, B3GNT2, LANCL2, RAC3, GLYR1, PRAC2, FRG1, LEO1, ZNF326, DGCR6L, TMEM201, WDPCP, KSR2,
SLC10A7, HBEGF, ZDHHC17, RIBC1, PCNP, FAT4, AGFG2, NOLC1, NR6A1, ORC6, ARHGAP10, DDX41, AAGAB, LOC145783, MFSD2A, OTUD4, TMEM62, ORC4, POFUT1, ALOXE3, FGFRL1, SDHAF2, CENPS, ZNF697, ARF4,
ESR2, HAP1, LOC93622, SUGP2, MASTL, MACROH2A1, NAA15, PSEN2, ANKRD19P, UBN2, EHBP1L1, GSTA4, PSMA3, DDX39A, INCENP, SCAND1, QTMAN, LOC729970, VPS54, SARAF, PHAX, ELL3, B3GALT6, GPR108, GSDMD,
CMC2, ATP13A1, MRPL32, C12orf57, SLC16A10, GCH1, PDCD2L, CREBRF, SLC7A5P2, RPA2, TNFRSF10A, RNF5P1, LARS1, UXS1, PTGR1, EIF2D, PHF8, CBY1, KCTD21, TXNDC17, DDX42, COA5, ADPRM, FKBP3, LOC100288181,
HELB, PUS7, CCDC34, ABCA5, MOSPD2, PIBF1, MMACHC, TTC32, LY6K, RPL36AL, TCP1, RNF141, TYW1B, ABCG2, ME1, ZNF503-AS1, LINC03040, VIPAS39, API5, TXLNG, MARK1, SLC17A5, ZNF276, PRKACB, TNKS2,
WDR54, ZNF513, POPDC3, PHB1, C4orf36, DUS2, TNFAIP1, TMEM123, MIR4470, HIVEP2, PSCA, ANLN, GPAM, ENC1, ZCCHC24, CENPL, FAM47E, DIS3, TFB1M, CIP2A, SPTBN5, CNIH1, IMPDH2, PSEN1, BMP1,
LPAR2, PSMA1, HMGA1, CCDC59, MCM4, CMPK1, LOC643770, SLC39A6, TAF6L, GTPBP4, GEMIN7, ARL6IP6, FBXO4, DDX11, MCUR1, HSPA8, SENP7, QPCTL, ASB7, AACS, METTL27, XKR9, CNOT1, KDM4B, ST20,
KBTBD8, DDHD1, KCTD2, MADD, HLF, DAZAP1, TMED4, FAM133B, FASTKD3, NOTCH1, NUDT13, HES4, ZBTB6, LOC440600, CAMK2N1, CCNL1, ULK3, SLC35F5, CABIN1, UHRF2, H4C8, TAF8, WDR87, KCNE3, MIX23,
CKS1B, TIPIN, MRPL21, HEATR5A, SLC7A6, NEAT1, GPRC5A, REPS1, ARFGEF1, ARMCX5-GPRASP2, TK1, USP22, PCBP1-AS1, TRIM23, ZNF449, SGF29, LOC344967, FAM222A, KRIT1, CSRNP1, HYI, ARV1, HCG18, MIR4799, RBP1,
PDCL3, ZBTB20, RGP1, APMAP, ACP3, STXBP5, ELP5, HNRNPDL, MTFR1, IPO7, CNOT10, MIR1538, CACTIN, PIGX, NCOA5, PPIH, PNRC2, SLC25A6, ACTR3C, ZBTB35, PRSS23, ARMC8, MIR658, TUBA1A, ALCAM,
KNTC1, LCA5, SPTBN1, RABGAP1, BCL2, TRIM4, CEPT1, ARSD, UBALD1, BTAF1, SEC24D, ACSF3, RPL27, YBX1, NDNF, PILRB, CA2, TAF5, PLP2, CGRRF1, OGG1, KRT18, PLEKHA8, DCLRE1A, HLX,
PIM1, VTN, CLDN3, SLC25A14, CNIH4, UBXN4, NFATC3, TM7SF3, YTHDC1, H2AC21, SELENOT, PDP1, AFDN-DT, TMCO1, CYBRD1, HEYL, KPNA6, TGFA, SREBF2, CNEP1R1, LOC100630918, ARL15, MICAL1, RPS10, NEMP2,
COG8, APP, TMEM41A, UCK2, RBM7, BPGM, LMO4, MIR3655, ZKSCAN5, TPI1P2, KHDC1, ZSCAN9, R3HCC1, TRIM47, ZBED6, NGLY1, OSGIN2, PTCD1, RAB11FIP2, DYRK1A, METRN, ISOC2, GPR160, KLHL21, DDIAS,
ERLEC1, FRA10AC1, NUBP2, WLS, NCOR1, TRIP6, YOD1, HSPB1, RFC3, ANKRD16, GPR180, NHLRC3, HIGD2B, RNF38, ZFAND3, ARK2N, CRY1, ROGDI, ARL2, IFT56, KISS1R, ABCC5, F11R, INTS12, TPMT,
DCP2, ATP11B, UNC45A, UBE2E3, INTS7, MAIP1, RTL10, ZNF548, CAV1, BNIP3L, TMOD3, IRF2BP2, DMAP1, OMA1, RRAGC, LOC100507634, TMEM91, TP53, FBXO33, BCR, CDK18, MBD4, FLJ33534, AFDN, MICAL3,
GSR, LRP1, MRPL27, CASC2, WDR33, STAT2, RBBP6, PTPN14, LRRC28, EFHC1, TMEM14B, OAZ2, CLDN7, ZC3H12A, BRAP, PMEL, TUBD1, CIBAR1, NXT2, SETD3, TSLIG1, PATL1, TBCCD1, NARS1, CCND1,
EP400, TTC33, SNRPE, ALG9, PFKFB2, METAP1, ZNF554, ZNF143, PRKAG2, INTS6L, RPS19BP1, PON2, MMAB, LINC01963, DOHH, FLJ44511, ENOPH1, BCL2L12, PARP4, SIKE1, CHD8, LMNA, ARHGEF17, RHEBL1, FBXO8,
ZNF443, TP53RK, ARPC2, PLCB4, GBE1, POLR2M, MAP3K13, IMP4, NADK, NRARP, ZKSCAN1, ZNF230, ERBIN, ABCF3, LINC02875, SLC9D1, ZNFX1, BLM, ETV4, GSK3A, TMEM167A, MLYCD, CDK16, CDK5RAP1, KDM7A,
LANCL1, PAIP1, KPNA1, RAB8B, SNORD55, HINT1, DYNC1H1, RGS16, TANC1, RPL23A, MIR3651, AOPEP, RBBP5, DNAAF1, HRCT1, PTDSS1, FAR1, PHLPP1, CDK1, CHIC2, TPRA1, PAICS, TBC1D8B, SRF, NEIL1,
TYW5, SLC35F3, DCUN1D4, GLE1, ASB13, COQ4, ATG12, MLLT11, SRCIN1, MIR4754, KLF4, YARS1, COL6A4P1, FAM216A, GCAT, NMNAT1, TMEM65, SLC9A3-OT1, SOX4, USP8, RPL7A, MYH10, MIR4784, LRPPRC, MIR3939,
RND1, MRNIP, LRRC8A, CASK, ZMIZ2, NALF2, SP4, QSOX1, RGL2, UBE2H, UBE2Z, PDP2, DARS2, MICALL1, KRABD5, ABHD14A-ACY1, MIR4258, TAF6, GBA1, POC1B-GALNT4, SBDSP1, KDM8, SH3TC2, MIR4505, MIR3621,
MT1X, DYNLT4, ARL5A, F2RL1, TMEM45A, CHCHD3, PCBP4, CDON, PIKFYVE, C22orf39, RBM28, ODAD1, ING3, MAPK1IP1L, ZNF721, ZNF749, MRPS16, RBM48, TLE3, HES1, LOC113230, MRPS14, MVB12A, ACBD7, PRRC1,
ECSIT, SURF6, CRACR2B, RPL7L1, TMOD1, SLC30A3, RPL13A, PLA2G2E, PHF5A, LONRF3, PYY, ZC3H12C, RPS6KC1, MORN1, CIAO2A, PLEKHO2, EMD, HMGN4, UBE2K, MGAT2, CDKN2A, CDKN1B, LRP11, LINC03042, URB2,
MIR148A, TRAPPC10, SNHG10, ABITRAM, CCDC150, NCBP3, CDKN2D, FASTKD4, RAD9B, TMEM67, ISL2, MRPS15, ARF5, SETD1A, TAFAZZIN, DROSHA, PSMG4, TBC1D17, C17orf58, ZER1, CAPNS1, YAF2, FBXL8, CDKN2C, ARID1A,
XXYLT1, RELL1, MIIP, ITGB4, GDPD3, EIF4EBP1, ZNF41, UACA, FMC1, MSH6, SNORA6, LBR, SNORA84, LSG1, CDC25A, PAM16, AP4B1, CHD3, ARRDC2, SIRT1, GET3, XIAP, ANAPC15, CHPT1, PPM1D,
RPIA, PRKAG1, CHPF, H3-3A, PRC1, P4HA1, CPNE1, CUEDC2, NFE2, PMF1-BGLAP, TPD52, ARNT, SIVA1, TCAF1, N4BP2, ZSCAN30, VPS53, AKR1B1, DDX1, RNF43, EPM2A, USP19, MTIF3, UQCC5, MCM3AP,
SLC35A5, ALG8, MIR4479, EPAS1, TIMM9, UNG, THNSL1, PDF, TRPM6, CUTA, FRMD5, AHR, B3GLCT, TIGD6, C1orf35, GOLIM4, OXCT1, BAMBI, BUD13, NTPCR, MIR3912, SNX29, SPPL2A, TERF2IP, GPRC5C,
PVR, PGAP6, THAP1, ERGIC1, EVI5L, USP15, EME1, HHEX, MAFB, ECH1, H3C12, ZNF783, STARD5, USP6NL, PSPH, COL9A2, NFKBIZ, MBP, RNF125, PHLDB3, PAWR, ARL2BP, MAGOH, DCAF1, TFPT,
DARS1, FAAH2, CASTOR3P, C4orf46, EBAG9, NUP98, TTYH2, CARF, ZNF670, BBS4, ZNF669, CEACAM5, KCNAB2, SGO1, PAGR1, CTNNB1, BCL10, DPAGT1, TMEM68, DPP9, NUP58, SPAST, SMPD3, AFMID, GALNT2,
PSMD6, JOSD2, VPS13A, ZNF815P, LDLRAD1, ALKBH3, PTP4A2, NSD3, OSBPL6, NDUFC1, MLEC, PLTP, PARD3, SPRTN, LINC01011, NDUFA11, PIN4, CHMP3, TOMM22, ZFHX3, ARL6IP5, TMEM102, MIR21, OIP5-AS1, CFD,
ATF4, MYO18A, LEPROTL1, DISP3, PTPN23, SGPL1, PPP2CA, TRNAU1AP, MIR3656, TSNARE1, TYMSOS, MIR3663, ZKSCAN3, PARP6, ICE1, ELOVL5, RSBN1, ZNF117, SRRT, H2BC7, BRD10, PPIG, LOC100507501, CDADC1, SNRPB2,
TMEM51, MAPKAPK5-AS1, EIF5A, MORC3, TBC1D4, MYCL, PLPP5, KCNK5, ZC3H18, MMP11, NAMPT, MACF1, CUL3, HERPUD2, BDP1, VSIR, PPP4R2, ELAC2, SP3, SIAH2, SLC35A1, ELK4, RAB33B, MAP2K5, DDX28,
NBPF3, STARD4, TBCK, TARBP2, LOC645752, ITPRIPL2, HACL2, INSIG1, LSM14B, ETNK1, TDP1, KCNC3, CRELD1, C5orf22, DPY19L1, AKAP8, UBE3C, KDM5B, MLXIP, VIM, USP43, UNC13D, STK17B, OSER1, UGP2,
CCDC93, FERMT2, RPL34, PTGR3, DCUN1D3

Gene set: TCF7L2_HCT116_hg19_1
